Phenotype: decreased body mass index
Species: Rattus norvegicus
Database: Rat Genome Database, Mammalian Phenotype annotations
Description: less than normal average of a measure of weight for height
Identifier: MP:0006086
Synonyms: decreased BMI; reduced BMI; reduced body mass index
Parent terms: is a abnormal body mass index

Genes whose perturbation gives this phenotype (1):
- Dmd (dystrophin): PMID:25310701
